# nephrotic syndrome type 23

Organism: Xenopus laevis
Source: Alliance of Genome Resources disease annotations
Evidence codes: IEA electronic annotation

A familial nephrotic syndrome characterized by onset of proteinuria in the first or second decade of life, mesangial hypercellularity, focal segmental glomerulosclerosis, and effacement of podocyte foot processes that has material basis in homozygous or compound heterozygous mutation in the KIRREL1 gene on chromosome 1q23.1.

Associated genes (2):
- kirrel1.L (kirre like nephrin family adhesion molecule 1 L homeolog): implicated via orthology, IEA based on KIRREL1 (Hsa)
- kirrel1.S (kirre like nephrin family adhesion molecule 1 S homeolog): implicated via orthology, IEA based on KIRREL1 (Hsa)

Identifier: DOID:0112266
Synonyms: KIRREL1-RELATED CONDITION; NPHS23
Parent terms: is a autosomal recessive disease; is a familial nephrotic syndrome
